GO term: wound healing
Species: Sus scrofa
Database: Gene Ontology annotations
Description: The series of events that restore integrity to a damaged tissue, following an injury.
Identifier: GO:0042060
Parent terms: is a response to wounding
Child terms with annotated genes: plasma membrane repair (15); wound healing involved in inflammatory response (4); blood coagulation (69); positive regulation of epithelial cell proliferation involved in wound healing (5); angiogenesis involved in wound healing (6); epiboly involved in wound healing (14)
Aspect: biological process
Evidence codes: IBA biological aspect of ancestor; IEA electronic annotation; ISS sequence or structural similarity

Genes annotated directly (5):
- ALOX15 (arachidonate 15-lipoxygenase): involved in, IEA; ISS
- DCBLD2 (discoidin, CUB and LCCL domain containing 2): involved in, IBA; IEA
- EPPK1 (epiplakin 1): involved in, IBA; IEA
- FGF10 (fibroblast growth factor 10): involved in, IBA; IEA
- TGFB2 (transforming growth factor beta 2): involved in, ISS

Genes annotated directly: involved in, IEA (15):
- CDKN1A (cyclin dependent kinase inhibitor 1A)
- EPB41L4B (erythrocyte membrane protein band 4.1 like 4B)
- ERBB2 (erb-b2 receptor tyrosine kinase 2)
- FGF1 (fibroblast growth factor 1)
- GATA4 (GATA binding protein 4)
- HPSE (heparanase)
- INS (insulin)
- MIA3 (MIA SH3 domain ER export factor 3)
- MYOZ1 (myozenin 1)
- PDGFRA (platelet derived growth factor receptor alpha)
- SMPD1 (sphingomyelin phosphodiesterase 1)
- SRF (serum response factor)
- TSKU (tsukushi, small leucine rich proteoglycan)
- WNT5A (Wnt family member 5A)
- YAP1 (Yes1 associated transcriptional regulator)

Genes annotated directly: involved in, IBA (6):
- EVPL (envoplakin)
- ARHGEF19 (Rho guanine nucleotide exchange factor 19)
- PPL (periplakin)
- MACF1 (microtubule actin crosslinking factor 1)
- DSP (desmoplakin)
- DST (dystonin)

Further genes annotated to more specific terms (107):
RAP2B PDCD10 ANGPTL1 CHMP2A TFPI ANGPT1 DDR1 COL5A1 FZD7 RASA3 SERPIND1 CHMP6 WNT7A RHOA GP5 F2RL3 TLR4 SYT7 F2RL2 F2 VKORC1 BLOC1S4 STXBP3 ODAM CLDN1
F11 CHMP2B F9 KDR DYSF NPR2 ADAM17 HBEGF GP9 ENTPD1 CD44 HMOX1 FER1L5 MYH9 SYTL4 STXBP1 GP1BB PDPN FN1 ITPR3 CD40LG F13A1 CHMP1A THBS1 GATA1
ANGPT2 ANGPTL4 F2RL1 ANGPTL2 AXL F13B PLET1 HIF1A HRG NDNF F3 F12 PROC F5 FGG ADRA2A CHMP5 VEGFA ANGPTL6 ITGA5 F8 FGB ITGB3 ANGPTL3 PEAR1
ARHGAP35 PLG LOC100520680 F10 MMP12 ADRA2B VWF F2R ADRA2C FERMT3 FGL1 TREML1 APOH UBASH3B TYRO3 P2RY12 CHMP4A F7 MPIG6B FGA ANO5 P2RY1 TFPI2 ANGPT4 ANGPTL7
HGFAC CD34 ARHGAP24 TUBB1 RAB3A TRIM72 PPIA
